Organism: Danio rerio
Source: Gene Ontology annotations
Aspect: biological process
Evidence codes: IDA direct assay; IEA electronic annotation; IMP mutant phenotype

Genes annotated directly (7):
- alpl (alkaline phosphatase, biomineralization associated): acts upstream of or within, IDA PMID:23632157
- kcnk4a (potassium two pore domain channel subfamily K member 4a): involved in, IEA
- pkd2l1 (polycystic kidney disease 2-like 1): acts upstream of or within, IMP PMID:26946992
- dlx5a (distal-less homeobox 5a): acts upstream of or within, IDA PMID:23632157
- bglap (bone gamma-carboxyglutamate protein): acts upstream of or within, IDA PMID:23632157
- sema4d (sema domain, immunoglobulin domain (Ig), transmembrane domain (TM) and short cytoplasmic domain, (semaphorin) 4D): acts upstream of or within, IDA PMID:23632157
- tnfsf11 (TNF superfamily member 11): acts upstream of or within, IDA PMID:23632157

Further genes annotated to more specific terms (32):
cdh16, chd7, chrna10a, chrna10b, cib2, csrp3, eng, get1, lhfpl5a, lhfpl5b, med11, myo6a, myo6b, myo7aa, otofa, otofb, pcdh15a, piezo1, piezo2b, pkd1l3, pkd2, scn8aa, tcap, tmc1, tmc2a,
tmc2b, tmem120aa, tmem132e, tomt, ush2a, usp48, usp53b

GO term: response to mechanical stimulus
Any process that results in a change in state or activity of a cell or an organism (in terms of movement, secretion, enzyme production, gene expression, etc.) as a result of a mechanical stimulus.
Identifier: GO:0009612
Synonyms: mechanical stimulus response
Parent terms: is a response to external stimulus; is a response to abiotic stimulus
Child terms with annotated genes: mechanosensory behavior (7); thigmotropism (1); response to auditory stimulus (11); response to muscle stretch (2); detection of mechanical stimulus (20); cellular response to mechanical stimulus (4)
